Organism: Caenorhabditis elegans
Source: Alliance of Genome Resources disease annotations
Evidence codes: IEA electronic annotation

Associated genes (2):
- tra-1 (Sex-determining transformer protein 1): implicated via orthology, IEA based on GLI3 (Hsa), Gli3 (Mmu)
- ztf-14 (C2H2-type domain-containing protein): implicated via orthology, IEA based on GLI3 (Hsa)

Disease: Pallister-Hall syndrome
A syndrome that is characterized by hypothalamic hamartoma, pituitary dysfunction, central polydactyly, and visceral malformations and has material basis in autosomal dominant heterozygous mutation in the GLI3 gene on chromosome 7p14.
Identifier: DOID:9248
Synonyms: CAVE complex; Cerebroacrovisceral Early Lethality Complex; Hypothalamic Hamartoblastoma, Hypopituitarism, Imperforate Anus, and Postaxial Polydactyly; Hypothalamic Hamartoblastoma Syndrome; hypothalamic hamartoblastoma syndromes; PHS
Parent terms: is a autosomal dominant disease; is a polydactyly; is a syndrome; is a hamartoma; is a hypothalamic neoplasm; is a Multiple Abnormalities
Child terms with annotated genes: Culler-Jones syndrome (2)
